# MP_ABNORMAL_BLOOD_VESSEL_MORPHOLOGY

Organism: Mus musculus
Source: MSigDB 2026.2.Mm, Mammalian Phenotype Ontology

any structural anomaly of the network of tubes that carries blood through the body

Members (1533):
1700067K01Rik, 1700093K21Rik, 2310057M21Rik, 4930444P10Rik, 4933434E20Rik, A4gnt, Abca12, Abca13, Abca3, Abca5, Abcc6, Abcc9, Abcg8, Abi1, Abitram, Abra, Acadm, Ace, Ace2, Ackr3, Acta2, Actn2, Actn4, Actrt3, Acvrl1,
Ada, Adam10, Adam15, Adam17, Adam19, Adam9, Adamts1, Adamts12, Adamts3, Adamts6, Adamts7, Adamtsl2, Adcy9, Adgra2, Adgrf1, Adipoq, Adm, Adora2a, Adora2b, Adsl, Adtrp, Aff2, Aff4, Ager, Aggf1,
Agt, Agtr1a, Agtr2, Ahdc1, Ahr, Aif1, Aip, Akt1, Alas1, Aldh1a2, Aldh1l1, Alg10, Aloxe3, Alpl, Amn, Amot, Amt, Angpt1, Angpt2, Angptl4, Angptl6, Ank, Ankle2, Ankmy2, Ankrd17,
Anks1, Anks6, Ano5, Anpep, Antxr2, Anxa1, Anxa2, Anxa3, Aoc1, Ap1b1, Ap1g1, Ap2b1, Apela, Aph1a, Apln, Aplnr, Apoe, Arap3, Arf3, Arhgap18, Arhgap28, Arhgap31, Arhgdia, Arhgef15, Arhgef26,
Arhgef4, Arid1a, Arid1b, Arid2, Arid3b, Arnt, Arpin, Arsg, Asah1, Asb2, Asb4, Asb7, Ascl2, Ate1, Atf2, Atg16l1, Atmin, Atoh7, Atp10a, Atp11a, Atp13a3, Atp1b1, Atp2a2, Atp5mc2, Atp6v1h,
Atp7a, Atp8b1, Atp9a, Atxn7l3, Auts2, Awat2, Axin2, B4galt1, B9d1, B9d2, Bach1, Bag5, Baiap2, Barx1, Baz1b, Bbox1, Bbs1, Bbs4, Bcam, Bcap29, Bcar1, Bcas3, Bccip, Bcl2, Bcorl1,
Bdkrb2, Bex2, Bicc1, Birc6, Bloc1s5, Bltp1, Bmal1, Bmp10, Bmp4, Bmp5, Bmper, Bmpr2, Borcs7, Braf, Brap, Brd2, Brd4, Brd7, Btbd19, Btbd8, C1galt1, C1galt1c1, C2cd5, C3, Cacna1c,
Cacna1h, Cacna1s, Cacna2d4, Cacnb3, Calcrl, Calhm4, Camsap3, Cand1, Cant1, Capn2, Capns1, Capza2, Card14, Carmn, Casp3, Casz1, Cav1, Cavin1, Cavin2, Cbfb, Cbs, Cbx6, Cc2d1a, Ccbe1, Ccdc134,
Ccdc14, Ccdc186, Ccdc25, Ccdc39, Ccdc8, Ccdc88a, Ccl2, Ccm2, Ccn1, Ccn2, Ccn3, Ccnf, Ccnt2, Ccr1, Ccr2, Ccr5, Cd151, Cd163, Cd2bp2, Cd320, Cd36, Cd40lg, Cd44, Cd46, Cd47,
Cd59a, Cd82, Cdc123, Cdc42ep1, Cdh1, Cdh13, Cdh2, Cdh5, Cdk13, Cdk5rap3, Cdnf, Cdo1, Cdon, Cdsn, Celf4, Cemip, Cep20, Cep250, Cep290, Cers1, Cert1, Cfap45, Cfap53, Cfap97d1, Cfc1,
Cfh, Champ1, Chd2, Chd7, Chic1, Chm, Chrd, Chst11, Chtop, Chuk, Cir1, Cisd2, Cited1, Cited2, Clcnkb, Clec1b, Clic4, Clic5, Clu, Cmip, Cmpk1, Cmya5, Cnga1, Cnnm2, Cntrl,
Cog6, Col15a1, Col18a1, Col1a1, Col27a1, Col28a1, Col3a1, Col4a1, Col4a2, Col4a3, Col4a5, Col5a1, Col5a2, Colgalt1, Colgalt2, Commd1, Commd9, Comt, Copb2, Coro1c, Cox14, Cp, Cpe, Cplane1, Cplane2,
Cpt2, Cr1l, Crb1, Crb2, Creb1, Crebbp, Creg1, Creld1, Creld2, Crhr2, Crim1, Cripto, Crk, Crkl, Crx, Cryba1, Cs, Csf1, Csf2, Csk, Csnk1a1, Csnk1g2, Cstdc3, Cstf3, Ctbp2,
Ctbs, Ctsa, Ctss, Cttn, Cubn, Cul3, Cul7, Cx3cr1, Cxadr, Cxcl12, Cxcr3, Cxcr4, Cyb561, Cybb, Cyp11a1, Cyp2e1, Cyp4f14, Cyp7a1, Cyria, D930028M14Rik, Daw1, Dbn1, Dbnl, Dcbld2, Ddah1,
Ddit4, Ddr1, Ddx39a, Ddx3x, Degs1, Dennd5b, Des, Dhcr7, Dhx16, Dhx35, Dhx40, Dicer1, Dis3, Disp1, Dkk1, Dlc1, Dlk1, Dll1, Dll4, Dlx1, Dlx2, Dlx3, Dlx5, Dmp1, Dmxl2,
Dnaaf11, Dnaaf2, Dnaaf3, Dnaaf4, Dnah11, Dnah5, Dnai1, Dnai7, Dnajb11, Dnajc27, Dnd1, Dnm1l, Dnm2, Dnmt3b, Dock1, Dock4, Dot1l, Dph3, Drc1, Drgx, Dst, Dstn, Dusp3, Dusp8, Dync2h1,
Dynll1, Dyrk1a, Ebf2, Ece1, Ecscr, Edn1, Edn2, Ednra, Eef1d, Efemp1, Efemp2, Efnb2, Egfl7, Egfr, Egln3, Ehbp1l1, Eif3f, Eif4g1, Elapor1, Elavl1, Elk3, Eln, Elovl5, Elp1, Elp4,
Emc8, Emcn, Emilin1, En1, Eng, Enpp1, Enpp2, Entpd5, Eogt, Ep300, Epas1, Epc2, Epha2, Epha3, Ephb4, Ephx2, Epo, Epor, Erbb2, Erf, Erg, Ermp1, Ern1, Errfi1, Esam,
Esm1, Esr2, Esrp1, Esx1, Etfb, Ets2, Etv2, Etv6, Exoc3l2, Exoc3l4, Eya1, F11r, F2, F2r, F3, Fads6, Faf2, Fah, Fam135a, Fam161a, Fam162a, Fam20a, Fancd2, Fas, Fbln1,
Fbln5, Fbn1, Fbp2, Fbxl12, Fbxw17, Fbxw7, Fbxw8, Fendrr, Fes, Fgd5, Fgf10, Fgf13, Fgf15, Fgf18, Fgf2, Fgf23, Fgf8, Fgf9, Fgfr1op2, Fgfr2, Fgfrl1, Fhod3, Fkbp10, Fkbp1b, Fkbpl,
Fkrp, Fli1, Flna, Flnb, Flnc, Flt1, Flt4, Flvcr1, Flvcr2, Flywch2, Fmc1, Fn1, Fndc3a, Fnip1, Folh1, Fosl1, Foxc1, Foxc2, Foxe3, Foxf1, Foxh1, Foxj1, Foxk2, Foxm1, Foxn1,
Foxn2, Foxn4, Foxo1, Foxo6, Foxp3, Foxs1, Fras1, Frem2, Frmd4a, Fryl, Ftsj1, Furin, Fut8, Fuz, Fxr1, Fyn, Fzd4, Fzd5, Fzr1, G6pc1, G6pdx, Gab1, Gabpb2, Galk2, Galnt1,
Galnt3, Gapdh, Gas2l2, Gata1, Gata2, Gata3, Gata4, Gata5, Gatad2a, Gba1, Gbe1, Gbx2, Gcm1, Gcn1, Gdf2, Gdf6, Gdi2, Gdnf, Gfap, Gfpt2, Ggnbp2, Ggps1, Ghr, Gimap7, Gipc1,
Git1, Gja1, Gja5, Gjb2, Gjb6, Gjc3, Gla, Gli3, Glmn, Glmp, Gm22317, Gm3867, Gm49984, Gm5148, Gm5544, Gmeb2, Gmps, Gna13, Gnat2, Gnb1l, Gne, Gng12, Gng5, Gnmt, Gnptab,
Got2, Gpaa1, Gpatch8, Gpc3, Gper1, Gpr107, Gpr180, Gpr25, Gpr4, Grhl2, Grip1, Gsr, Gt(ROSA)26Sor, Gtf2ird1, Gtpbp2, Gucy1a1, Gulo, Gxylt1, Gxylt2, Gys1, H13, H2-Ab1, H2ax, H4c1, Hacd1,
Hacd2, Hand1, Hand2, Has2, Hbegf, Hcar1, Hcfc2, Hdac7, Hectd1, Hexim1, Hey2, Hgf, Hgsnat, Hhex, Hif1a, Hif3a, Hira, Hltf, Hmgxb3, Hmox1, Hmox2, Hnf4a, Hoxa1, Hoxa13, Hoxa2,
Hoxa3, Hoxd3, Hpdl, Hpgd, Hprt1, Hps1, Hps4, Hps5, Hps6, Hpse, Hras, Hs6st1, Hsd17b12, Hsd17b7, Hsp90ab1, Hspb6, Hspb7, Hspg2, Htt, Hus1, Icam1, Id3, Idua, Ier5l, Ifi27l2a,
Ifit1bl2, Ift140, Ift172, Ift27, Ift74, Ift81, Ift88, Igfbp3, Igfbp6, Ihh, Il10, Il11ra1, Il15, Il18, Il1rn, Il6, Ilk, Inf2, Inhbb, Ins2, Ints15, Invs, Ipo8, Ipo9, Iqcm,
Isl1, Ism1, Itga3, Itga5, Itga7, Itgav, Itgb1, Itgb2, Itgb3, Itgb4, Itgb8, Jade3, Jag1, Jak1, Jarid2, Jcad, Jmjd6, Jmjd8, Jtb, Jun, Kank4, Kansl1l, Kat2a, Kat6a, Kat7,
Katnal1, Kcng1, Kcnh2, Kcnj8, Kctd10, Kctd5, Kdm8, Kdr, Kidins220, Kif7, Kifbp, Kirrel1, Kit, Kl, Klb, Klf15, Klf2, Klf3, Klf5, Klf6, Klhl20, Klhl5, Klk1, Klk5, Klrb1,
Kras, Krit1, Krt1, Lactb, Lactb2, Lama1, Lama4, Lama5, Lamc1, Large1, Large2, Lcat, Ldb1, Ldb3, Ldlr, Lef1, Lefty1, Lefty2, Lemd3, Lep, Lepr, Lfng, Lif, Lig4, Limk2,
Lipa, Lipt1, Lipt2, Llgl1, Llgl2, Lmna, Lmo2, Lmx1b, Lox, Loxl2, Lpar4, Lpar6, Lpcat1, Lpgat1, Lpin1, Lpl, Lpo, Lpp, Lrfn5, Lrp11, Lrp2, Lrp5, Lrp6, Lrrc38, Lrrc51,
Lsm1, Ltbp1, Ltbp4, Ly6l, Mab21l2, Maf, Magi2, Maml1, Man2b1, Manba, Map2k1, Map2k4, Map3k1, Map3k3, Map3k7, Mapk1, Mapk14, Mapk7, Mapk8ip3, Mapt, Mark2, Marveld3, Matr3, Mb, Mcph1,
Mdh2, Mdk, Me2, Me3, Mecom, Mecr, Med1, Med13l, Med23, Med24, Med27, Mef2c, Megf8, Meis1, Memo1, Mertk, Mesp1, Mesp2, Met, Metap1, Mfge8, Mfsd1, Mfsd8, Mgat1, Mgp,
Mgrn1, Mib1, Micu2, Milr1, Mipol1, Mir145a, Mir204, Mks1, Mllt10, Mlst8, Mmp13, Mmp14, Mmp2, Mmp25, Mmp7, Mmp9, Mmrn2, Mocos, Morc2a, Morf4l1, Morrbid, Mospd3, Mov10, Mpdz, Mpi,
Mpo, Mpv17, Mpzl3, Mrm2, Mrtfb, Msmb, mt-Co1, Mtap, Mtf1, Mtg2, Mtmr9, Mtx1, Mus81, Myb, Mybphl, Myc, Mycbp2, Mycn, Myct1, Myh10, Myh11, Myh9, Myl7, Myo10, Myo18b,
Myo1e, Myo9a, Myocd, Naglu, Nat8f5, Naxe, Nbas, Ncald, Ncf1, Ncoa2, Ncoa6, Ncor2, Ncstn, Ndp, Ndst1, Ndufa8, Ndufs4, Nek9, Neu1, Nf1, Nfe2l2, Nfic, Ngf, Ngfr, Nid1,
Nifk, Nipal2, Nkapd1, Nkx2-1, Nkx2-3, Nkx2-5, Nmnat1, Nmnat2, Nodal, Nog, Nol3, Nos1, Nos1ap, Nos2, Nos3, Nosip, Nostrin, Notch1, Notch2, Notch3, Notch4, Noto, Nox1, Npas3, Npat,
Npc1, Npc2, Nphp4, Nphs2, Npm1, Nppa, Npr1, Nprl3, Nr1h4, Nr2e1, Nr2f2, Nrarp, Nrde2, Nrp1, Nsmce1, Nsun2, Ntf3, Ntmt1, Ntn4, Ntrk3, Nub1, Nudt13, Numb, Nup93, Nus1,
Nwd1, Nxn, Oas1c, Odad2, Olr1, Optc, Osr1, Ostf1, Otulin, Ovol2, P2rx4, P4ha1, Pabir1, Pak4, Palb2, Pald1, Pam, Paox, Pard3b, Parl, Parva, Patz1, Pax2, Pax3, Pax6,
Pax8, Pax9, Paxip1, Pbx1, Pbx4, Pcdha9, Pcdhb9, Pclo, Pcnt, Pcp4l1, Pcsk1, Pcsk5, Pdc, Pdcd10, Pde6b, Pdgfb, Pdgfd, Pdgfra, Pdgfrb, Pdhb, Pdhx, Pdia6, Pdlim7, Pdpk1, Pdpn,
Pdzk1, Peak1, Pecam1, Pepd, Per2, Pfkm, Pgf, Pgr, Phc1, Phgdh, Phlpp1, Phox2b, Pias1, Pierce1, Piezo1, Pign, Pigq, Pigv, Pik3ca, Pikfyve, Pip5k1c, Pitx1, Pitx2, Pja2, Pkd1,
Pkd2, Pkdcc, Pkhd1, Pkig, Pkn2, Pknox1, Pla2g15, Plac8, Plat, Platr4, Plau, Plaur, Plcg1, Pld1, Plekha1, Plekhg5, Plg, Plod1, Plod3, Plpp3, Plvap, Plxnd1, Pnma8b, Pnpla2, Pnpla6,
Pofut1, Pofut2, Poglut1, Polb, Poldip2, Pomgnt1, Pon1, Pon2, Pon3, Ppara, Pparg, Ppargc1a, Ppfia2, Ppm1a, Ppp3r1, Prdm1, Prdm6, Prelp, Prickle3, Prkab1, Prkag1, Prkcd, Prkcq, Prkd3, Prl7b1,
Prmt7, Prokr1, Prom1, Pros1, Prph2, Prrc2b, Prrx1, Prss12, Prss3b, Psap, Psen1, Psme4, Psph, Ptch1, Pten, Ptger4, Ptgir, Ptgis, Ptgs2, Pth, Pth1r, Pthlh, Ptk2, Ptk2b, Ptk7,
Ptp4a1, Ptpn12, Ptprb, Ptprj, Pxn, Pygl, Qki, Qsox1, Rabgap1, Rac2, Rad23b, Rad9a, Raf1, Rala, Ramp2, Rap1a, Rap1gds1, Rapgef1, Rapgef2, Rarb, Rasa1, Rasa3, Rasip1, Rb1, Rb1cc1,
Rbpj, Rbpms, Rcn1, Rdh10, Reck, Reep3, Ren1, Rere, Rev3l, Rfx5, Rgcc, Rgl1, Rgn, Rgs2, Rgs5, Rgs9, Rho, Rhob, Rhoj, Rictor, Rimoc1, Riok3, Ripk3, Ripply3, Rnaseh2b,
Rnf10, Rnf213, Rnf38, Rnf7, Rnps1, Robo2, Robo4, Rock1, Rock2, Rom1, Romo1, Ror2, Rora, Rp1, Rpain, Rpgr, Rpgrip1l, Rpl10a, Rpl24, Rpl38, Rras, Rras2, Rrm2b, Rsph9, Rspo2,
Rspo3, Rtel1, Rundc1, Runx1, Runx2, Rxra, Rxylt1, Ryk, Ryr1, S100a1, S1pr1, S1pr2, S1pr3, Samd1, Sap130, Sart1, Sash1, Sass6, Sav1, Scarb1, Scarb2, Scd1, Scd4, Scg5, Scn5a,
Scnn1a, Scx, Scyl1, Sdc2, Sdc4, Sdhd, Sec24b, Selp, Sema3c, Sema3d, Sema3e, Sema5a, Senp1, Septin2, Serpinc1, Serpind1, Serpine1, Serpinf1, Setd2, Setd5, Sfr1, Sftpc, Sgcb, Sgcd, Sgip1,
Sgpl1, Sh3pxd2a, Sharpin, Shc1, Shh, Shisal1, Shox2, Sirt5, Six1, Skic8, Slc12a5, Slc13a4, Slc14a2, Slc20a1, Slc20a2, Slc22a7, Slc25a1, Slc25a10, Slc25a17, Slc25a20, Slc25a24, Slc26a9, Slc27a3, Slc2a10, Slc30a9,
Slc44a1, Slc44a3, Slc4a3, Slc4a5, Slc4a7, Slc5a7, Slc6a4, Slc8a1, Slco2a1, Slfn14, Slit2, Slit3, Slk, Slx4, Smad2, Smad5, Smad6, Smad7, Smad9, Smarca4, Smg9, Smn1, Smo, Smoc1, Smpd4,
Smyd3, Snap25, Snx13, Socs3, Socs7, Sod3, Sos1, Sox18, Sox2, Sox4, Sox8, Spart, Spint1, Spmip2, Spp1, Sppl2b, Spryd3, Spta1, Sptan1, Sptbn1, Ss18, Ssr1, Ssr2, Ssr3, Stag1,
Stard13, Stim1, Stk11, Stk39, Stoml1, Stox1, Stra6, Strap, Strn4, Stx5a, Sufu, Supt20, Syde1, Syk, Syna, Synb, Syne2, Synrg, Syp, Syt1, T, Tab1, Tal1, Taok1, Tat,
Tax1bp3, Tbc1d32, Tbx1, Tbx18, Tbx2, Tbx20, Tbx3, Tbx4, Tbx6, Tcf21, Tcf7l1, Tcf7l2, Tcirg1, Tdg, Tek, Tent5c, Terc, Tfam, Tfap2a, Tfap2b, Tgds, Tgfa, Tgfb1, Tgfb2, Tgfb3,
Tgfbr1, Tgfbr2, Tgfbr3, Th, Thbs1, Thbs2, Thbs4, Thnsl2, Thop1, Thsd4, Thtpa, Tie1, Timp1, Timp3, Tiparp, Tjp1, Tk1, Tlk2, Tll1, Tlr2, Tlr4, Tmbim1, Tmcc2, Tmeff2, Tmem100,
Tmem132a, Tmem17, Tmem174, Tmem201, Tmem216, Tmem231, Tmem38b, Tmem67, Tmod1, Tmsb4x, Tnf, Tnfrsf11b, Tnfrsf21, Tnfsf4, Tnip1, Tnni2, Tnni3, Tnpo2, Tomm5, Tomm7, Tonsl, Tph2, Tra2b, Traf2, Traf3ip2,
Traf6, Trappc8, Trappc9, Trex1, Trim3, Trim31, Trim37, Trim45, Trim68, Trip11, Trmt1, Trmt2a, Trp53, Trp53bp2, Tsc1, Tsc2, Tspan12, Tspan8, Tspo, Tspyl5, Ttc17, Ttll13, Ttn, Tub, Tube1,
Tulp1, Tulp4, Uaca, Ubash3a, Ubb, Ube2a, Ube2l3, Ube3b, Ube4b, Ubp1, Ubr4, Ubr5, Ubr7, Uchl3, Uggt1, Ugt2b38, Unc5b, Unc80, Unk, Uroc1, Usp22, Vangl2, Vash1, Vash2, Vav2,
Vav3, Vcan, Vcl, Vegfa, Vegfb, Vezf1, Vhl, Vim, Vip, Vldlr, Vps4b, Vstm2l, Vstm4, Vsx2, Vwa8, Wasf2, Wbp1, Wdfy3, Wdr27, Wdr83, Wfdc2, Wnk1, Wnt2, Wnt3a, Wnt5a,
Wnt7b, Wsb2, Wt1, Wwtr1, Xbp1, Xpnpep1, Xrcc5, Yap1, Zbtb24, Zdhhc13, Zdhhc5, Zeb1, Zfand5, Zfc3h1, Zfp148, Zfp280c, Zfp36l1, Zfp459, Zfp503, Zfp568, Zfp827, Zfp871, Zfp950, Zfpm1, Zfpm2,
Zic2, Zic3, Zmiz1, Zmym2, Zmynd11, Znhit6, Zp3r, Zwilch

Exact source: MP:0001614
